cyp11b1
Homo sapiens, Harmonizome dataset GeneRIF Biological Term Annotations

cytochrome P450, family 11, subfamily B, polypeptide 1. This gene encodes a member of the cytochrome P450 superfamily of enzymes. The cytochrome P450 proteins are monooxygenases which catalyze many reactions involved in drug metabolism and synthesis of cholesterol, steroids and other lipids. This protein localizes to the mitochondrial inner membrane and is involved in the conversion of progesterone to cortisol in the adrenal cortex. Mutations in this gene cause congenital adrenal hyperplasia due to 11-beta-hydroxylase deficiency. Transcript variants encoding different isoforms have been noted for this gene. [provided by RefSeq, Jul 2008] (NCBI Entrez Gene Database, 1584)

Set type: biological term
Association: gene-biological term associations from literature-supported statements describing functions of genes
Measurement: association by literature curation

Genes (11):
- IL4 (interleukin 4)
- HSD11B1 (hydroxysteroid 11-beta dehydrogenase 1)
- CYP11B2 (cytochrome P450 family 11 subfamily B member 2)
- IL17A (interleukin 17A)
- UBE2I (ubiquitin conjugating enzyme E2 I)
- PIAS1 (protein inhibitor of activated STAT 1)
- IL5 (interleukin 5)
- CYP11B1 (cytochrome P450 family 11 subfamily B member 1)
- NR5A1 (nuclear receptor subfamily 5 group A member 1)
- HSD11B2 (hydroxysteroid 11-beta dehydrogenase 2)
- IL13 (interleukin 13)
